# Ras protein signal transduction

Organism: Xenopus laevis
Source: Gene Ontology annotations
Aspect: biological process
Evidence codes: IDA direct assay; IEA electronic annotation; ISS sequence or structural similarity

An intracellular signaling cassette in which a small monomeric GTPase of the Ras subfamily relays a signal.

Genes annotated directly (6):
- mapkapk5.L (mitogen-activated protein kinase-activated protein kinase 5 L homeolog): acts upstream of or within, IEA
- mapkapk5.S (mitogen-activated protein kinase-activated protein kinase 5 S homeolog): acts upstream of or within, IEA
- nras.L (neuroblastoma RAS viral (v-ras) oncogene homolog L homeolog): acts upstream of or within, ISS
- plce1.L (phospholipase C epsilon 1 L homeolog): acts upstream of or within, IEA
- ralb.L (v-ral simian leukemia viral oncogene homolog B L homeolog): acts upstream of or within, IDA PMID:14576358
- ralb.S (v-ral simian leukemia viral oncogene homolog B S homeolog): acts upstream of or within, ISS

Identifier: GO:0007265
Synonyms: Ras mediated signal transduction
Parent terms: is a small GTPase-mediated signal transduction
